Disease: substance dependence
Species: Saccharomyces cerevisiae S288C
Database: Alliance of Genome Resources disease annotations
Description: A substance-related disorder that involves the continued use of alcohol or other drugs despite problems related to use of the substance.
Identifier: DOID:9973
Synonyms: substance addiction
Parent terms: is a substance-related disorder
Child terms with annotated genes: alcohol dependence (33); nicotine dependence (8); drug dependence (25)
Evidence codes: ISS sequence or structural similarity

Associated genes (1):
- CUP9 (Cup9p): implicated, ISS based on PKNOX2 (Hsa) PMID:25860149

Further genes annotated to more specific terms (52):
- BUD5 (Ras family guanine nucleotide exchange factor BUD5)
- YTA6 (putative AAA family ATPase YTA6)
- MUP3 (Mup3p)
- PMC1 (calcium-transporting ATPase PMC1)
- MUP1 (Mup1p)
- SNF2 (SWI/SNF catalytic subunit SNF2)
- SIR2 (NAD-dependent histone deacetylase SIR2)
- CMK2 (calmodulin-dependent protein kinase CMK2)
- YJR096W (aldo-keto reductase superfamily protein)
- ERG2 (C-8 sterol isomerase ERG2)
- RAD52 (recombinase RAD52)
- AMD2 (putative amidase)
- FUN26 (nucleoside transmembrane transporter FUN26)
- FUS3 (mitogen-activated serine/threonine-protein kinase FUS3)
- SAP1 (putative AAA family ATPase SAP1)
- NHP6A (high-mobility group nucleosome-binding protein)
- GRE3 (trifunctional aldehyde reductase/xylose reductase/glucose 1-dehydrogenase (NADP(+)))
- ALD4 (aldehyde dehydrogenase (NADP(+)) ALD4)
- ALD3 (aldehyde dehydrogenase (NAD(+)) ALD3)
- HST1 (histone deacetylase HST1)
- SAC6 (fimbrin)
- CMK1 (calmodulin-dependent protein kinase CMK1)
- VPS73 (putative sugar transporter)
- FMP30 (N-acetylphosphatidylethanolamine-hydrolyzing phospholipase D)
- ABF2 (DNA-binding protein ABF2)
- ALD2 (aldehyde dehydrogenase (NAD(+)) ALD2)
- APM4 (Apm4p)
- GCY1 (glycerol 2-dehydrogenase (NADP(+)) GCY1)
- KOG1 (ubiquitin-binding TORC1 subunit KOG1)
- UGA1 (4-aminobutyrate transaminase)
- TOS8 (Tos8p)
- YVC1 (Yvc1p)
- YJU3 (acylglycerol lipase)
- YPR1 (trifunctional aldehyde reductase/carbonyl reductase (NADPH)/glucose 1-dehydrogenase (NADP(+)) YPR1)
- SST2 (GTPase-activating protein SST2)
- ALD5 (aldehyde dehydrogenase (NAD(P)(+)) ALD5)
- KSS1 (mitogen-activated serine/threonine-protein kinase KSS1)
- ECM38 (gamma-glutamyltransferase)
- SEC18 (AAA family ATPase SEC18)
- VVS1 (Vvs1p)
- PDE2 (3',5'-cyclic-nucleotide phosphodiesterase PDE2)
- SSP120 (nucleobindin SSP120)
- GTT2 (glutathione transferase GTT2)
- CMD1 (calmodulin)
- SFA1 (bifunctional alcohol dehydrogenase/S-(hydroxymethyl)glutathione dehydrogenase)
- HST2 (histone deacetylase HST2)
- CCH1 (calcium channel protein CCH1)
- SCH9 (serine/threonine protein kinase SCH9)
- ACB1 (long-chain fatty acid transporter ACB1)
- STE6 (ATP-binding cassette a-factor transporter STE6)
- ALD6 (aldehyde dehydrogenase (NADP(+)) ALD6)
- STH1 (RSC chromatin remodeling complex ATPase subunit STH1)
